Organism: Homo sapiens
Source: Harmonizome dataset GeneRIF Biological Term Annotations
Set type: biological term
Association: gene-biological term associations from literature-supported statements describing functions of genes
Measurement: association by literature curation

Genes (19):
- BRCA1 (BRCA1 DNA repair associated)
- SMARCA4 (SWI/SNF related BAF chromatin remodeling complex subunit ATPase 4)
- XPC (XPC complex subunit, DNA damage recognition and repair factor)
- TP53 (tumor protein p53)
- PCNA (proliferating cell nuclear antigen)
- ERCC6 (ERCC excision repair 6, chromatin remodeling factor)
- XPA (XPA, DNA damage recognition and repair factor)
- RAD23B (RAD23 nucleotide excision repair protein B)
- ERCC5 (ERCC excision repair 5, endonuclease)
- GTF2H4 (general transcription factor IIH subunit 4)
- YY1 (YY1 transcription factor)
- ERCC2 (ERCC excision repair 2, TFIIH core complex helicase subunit)
- WRN (WRN RecQ like helicase)
- E2F1 (E2F transcription factor 1)
- NTHL1 (nth like DNA glycosylase 1)
- XRCC1 (X-ray repair cross complementing 1)
- ERCC4 (ERCC excision repair 4, endonuclease catalytic subunit)
- FEN1 (flap structure-specific endonuclease 1)
- ERCC1 (ERCC excision repair 1, endonuclease non-catalytic subunit)

Set: xpg
